Organism: Candidozyma auris
Source: Gene Ontology annotations
Aspect: cellular component
Evidence codes: IEA electronic annotation

Genes annotated directly: part of, IEA (6):
B9J08_002327, B9J08_003055, B9J08_003294, B9J08_003432, B9J08_003944, B9J08_004843

GO term: eukaryotic translation initiation factor 3 complex, eIF3m
An eukaryotic translation initiation factor 3 complex that contains the PCI-domain protein eIF3m.
Identifier: GO:0071541
Synonyms: eIF3m-containing eukaryotic translation initiation factor 3 complex
Parent terms: is a eukaryotic translation initiation factor 3 complex
